Abnormal hip joint morphology
Homo sapiens, Human Phenotype Ontology gene annotations

An abnormality of the hip joint.

Identifier: HP:0001384
Synonyms: Abnormality of the hip joint
Parent terms: is a Abnormal hip bone morphology; is a Abnormality of lower limb joint
Child terms with annotated genes: Hip dislocation (269); Abnormal acetabulum morphology (95); Hip contracture (67); Hip subluxation (26); Femoroacetabular impingement (2); Trident pelvis (2); Hip joint hypermobility (3)
Further genes annotated only to more specific terms: 386

Genes with this phenotype in their diseases (11):
- ANKRD55 (ankyrin repeat domain 55): Rheumatoid factor-negative polyarticular juvenile idiopathic arthritis (ORPHA:85408, occasional)
- CCN6 (cellular communication network factor 6): Progressive pseudorheumatoid dysplasia (ORPHA:1159, frequent)
- CD247 (CD247 molecule): Rheumatoid factor-negative polyarticular juvenile idiopathic arthritis (ORPHA:85408, occasional)
- COL2A1 (collagen type II alpha 1 chain): Spondyloperipheral dysplasia-short ulna syndrome (ORPHA:1856, frequent)
- COL9A3 (collagen type IX alpha 3 chain): epiphyseal dysplasia, multiple, 3 (OMIM:600969)
- IL2RA (interleukin 2 receptor subunit alpha): Rheumatoid factor-negative polyarticular juvenile idiopathic arthritis (ORPHA:85408, occasional)
- IL2RB (interleukin 2 receptor subunit beta): Rheumatoid factor-negative polyarticular juvenile idiopathic arthritis (ORPHA:85408, occasional)
- MATN3 (matrilin 3): Multiple epiphyseal dysplasia type 5 (ORPHA:93311, frequent)
- PTPN2 (protein tyrosine phosphatase non-receptor type 2): Rheumatoid factor-negative polyarticular juvenile idiopathic arthritis (ORPHA:85408, occasional)
- PTPN22 (protein tyrosine phosphatase non-receptor type 22): Rheumatoid factor-negative polyarticular juvenile idiopathic arthritis (ORPHA:85408, occasional)
- STAT4 (signal transducer and activator of transcription 4): Rheumatoid factor-negative polyarticular juvenile idiopathic arthritis (ORPHA:85408, occasional)
